microRNA set: nBAF complex (GO:0071565)
Species: Mus musculus
Database: miEAA, GO Annotations indirect mature

microRNAs (51):
mmu-miR-9-5p, mmu-miR-541-5p, mmu-miR-181d-5p, mmu-miR-511-3p, mmu-miR-34a-5p, mmu-miR-3572-3p, mmu-miR-758-3p, mmu-miR-466i-5p, mmu-miR-1b-5p, mmu-miR-466a-3p, mmu-miR-466f-3p, mmu-miR-124-3p, mmu-miR-466c-3p, mmu-miR-466e-5p, mmu-miR-546, mmu-miR-466p-3p, mmu-miR-324-3p, mmu-miR-466o-3p, mmu-miR-466i-3p, mmu-miR-466a-5p, mmu-miR-466b-3p, mmu-miR-181b-5p, mmu-miR-466l-5p, mmu-miR-142a-3p, mmu-miR-181a-5p,
mmu-miR-122-5p, mmu-miR-543-3p, mmu-miR-362-3p, mmu-miR-297b-3p, mmu-miR-466p-5p, mmu-miR-340-5p, mmu-miR-377-3p, mmu-miR-1a-3p, mmu-miR-1187, mmu-miR-30e-5p, mmu-miR-19b-3p, mmu-miR-329-3p, mmu-miR-346-5p, mmu-miR-206-3p, mmu-miR-466e-3p, mmu-miR-466k, mmu-miR-7b-5p, mmu-miR-466d-5p, mmu-miR-181c-5p, mmu-miR-466d-3p, mmu-miR-690, mmu-miR-1198-5p, mmu-miR-467g, mmu-miR-466m-3p, mmu-miR-129-5p,
mmu-miR-136-5p
